# PD174716

Organism: Homo sapiens
Source: Probes & Drugs

Targets (5):
- CYP1A2 (cytochrome P450 family 1 subfamily A member 2): biochemical pActivity 6.52
- CYP2C9 (cytochrome P450 family 2 subfamily C member 9): biochemical pActivity 5.28
- CYP2D6 (cytochrome P450 family 2 subfamily D member 6 (gene/pseudogene)): biochemical pActivity 4.58
- CYP3A4 (cytochrome P450 family 3 subfamily A member 4): biochemical pActivity 5.23
- GRM5 (glutamate metabotropic receptor 5): cellular pActivity 6.79
